Organism: Canis lupus familiaris
Source: Gene Ontology annotations
Aspect: biological process
Evidence codes: IBA biological aspect of ancestor; IEA electronic annotation

Genes annotated directly (4):
- GNS (glucosamine (N-acetyl)-6-sulfatase): involved in, IBA; IEA
- HGSNAT (heparan-alpha-glucosaminide N-acetyltransferase): involved in, IBA
- SGSH (N-sulfoglucosamine sulfohydrolase): involved in, IBA; IEA
- GUSB (glucuronidase beta): involved in, IBA

Genes annotated directly: involved in, IEA (4):
HPSE IDUA GPC1 NAGLU

GO term: heparan sulfate proteoglycan catabolic process
The chemical reactions and pathways resulting in the breakdown of heparan sulfate proteoglycans, which consist of a core protein linked to a heparan sulfate glycosaminoglycan. The heparan sulfate chain is composed of the repeating disaccharide unit beta-(1,4)-N-acetyl-D-glucosamine-alpha-(1,4)-hexuronic acid, the former being either sulfated or deacetylated on its amino group as well as sulfated on one of its hydroxyl groups, and the latter being a mixture of sulfated and nonsulfated D-glucuronic and L-iduronic acids.
Identifier: GO:0030200
Synonyms: heparan sulfate proteoglycan breakdown; heparan sulfate proteoglycan catabolism; heparan sulfate proteoglycan degradation; heparan sulphate proteoglycan catabolic process; heparan sulphate proteoglycan catabolism
Parent terms: is a proteoglycan catabolic process; is a heparan sulfate proteoglycan metabolic process
